plasma membrane invagination
Homo sapiens, Harmonizome dataset GO Biological Process Annotations 2025

Link: http://amigo.geneontology.org/amigo/term/GO:0099024
Set type: biological process
Association: gene-biological process associations from curated gene annotations
Measurement: association by literature curation

Genes (28):
- AIF1 (allograft inflammatory factor 1)
- ALKBH4 (alkB homolog 4, lysine demethylase)
- ARHGAP12 (Rho GTPase activating protein 12)
- ARHGAP25 (Rho GTPase activating protein 25)
- AURKB (aurora kinase B)
- BIN2 (bridging integrator 2)
- CD36 (CD36 molecule (CD36 blood group))
- CDC42 (cell division cycle 42)
- CLCN2 (chloride voltage-gated channel 2)
- DOCK1 (dedicator of cytokinesis 1)
- ELMO1 (engulfment and cell motility 1)
- FCGR2B (Fc gamma receptor IIb)
- GSN (gelsolin)
- GULP1 (GULP PTB domain containing engulfment adaptor 1)
- HAVCR1 (hepatitis A virus cellular receptor 1)
- ITGAM (integrin subunit alpha M)
- ITGB2 (integrin subunit beta 2)
- MARCO (macrophage receptor with collagenous structure)
- MSR1 (macrophage scavenger receptor 1)
- MYH9 (myosin heavy chain 9)
- RHOA (ras homolog family member A)
- SH3BP1 (SH3 domain binding protein 1)
- SNX18 (sorting nexin 18)
- SNX33 (sorting nexin 33)
- SNX9 (sorting nexin 9)
- SPIRE1 (spire type actin nucleation factor 1)
- SPIRE2 (spire type actin nucleation factor 2)
- VAMP7 (vesicle associated membrane protein 7)
